normocytic anemia
Homo sapiens, Harmonizome dataset DISEASES Curated Gene-Disease Association Evidence Scores

Set type: disease
Association: gene-disease associations by integrating evidence from manual literature curation
Measurement: association by literature curation

Genes (36):
ACSL4, ADA, AK1, ALDOA, ANK1, BPGM, C3, CD46, CD59, CDAN1, CFB, CFH, CFHR5, CFI, DGKE, EPB41, EPB42, G6PD, GCLC, GPI, GSS, HBA1, HBA2, HBB, KCNE5,
KLF1, LPIN2, PGK1, PIEZO1, PKLR, SEC23B, SLC4A1, SPTA1, SPTB, THBD, TPI1
